GO term: folic acid-containing compound biosynthetic process
Species: Escherichia coli K-12
Database: Gene Ontology annotations
Description: The chemical reactions and pathways resulting in the formation of folic acid and its derivatives.
Identifier: GO:0009396
Synonyms: folate and derivative biosynthesis; folate and derivative biosynthetic process; folate-containing compound biosynthesis; folate-containing compound biosynthetic process; folic acid and derivative biosynthesis; folic acid and derivative biosynthetic process
Parent terms: is a folic acid-containing compound metabolic process; is a modified amino acid biosynthetic process; is a pteridine-containing compound biosynthetic process
Child terms with annotated genes: dihydrofolate biosynthetic process (1); tetrahydrofolate biosynthetic process (17); folic acid biosynthetic process (8); tetrahydrofolylpolyglutamate biosynthetic process (1)
Aspect: biological process
Evidence codes: IBA biological aspect of ancestor; IEA electronic annotation

Genes annotated directly (5):
- folK (2-amino-4-hydroxy-6-hydroxymethyldihydropteridine diphosphokinase): involved in, IEA
- fau (5-formyltetrahydrofolate cyclo-ligase): involved in, IBA
- folC (bifunctional folylpolyglutamate synthetase/dihydrofolate synthetase): involved in, IEA; IBA
- pabB (aminodeoxychorismate synthase subunit 1): involved in, IEA
- folP (dihydropteroate synthase): involved in, IEA

Further genes annotated to more specific terms (12):
metF, metE, nudB, folE, metH, glyA, pabA, folD, folB, folM, pabC, folA
